# Abnormal Spinal Cord Ventral Horn Morphology MP:0005112

Organism: Mus musculus
Source: Enrichr library MGI Mammalian Phenotype Level 4 2024
Set type: genes associated with a phenotype
Resource: http://www.informatics.jax.org/

Genes (12):
Olig2 Kif1b Ttpa Vegfa Pitpna Cacna1s Cdk5 Pla2g6 Eef1a2 Mdga2 Glrb Cln8
